Organism: Arabidopsis thaliana
Source: Gene Ontology annotations
Aspect: molecular function
Evidence codes: IEA electronic annotation

Genes annotated directly (1):
- DEK1 (calpain-type cysteine protease family): enables, IEA

GO term: calcium-dependent cysteine-type endopeptidase activity
Catalysis of the hydrolysis of nonterminal peptide bonds in a polypeptide chain by a mechanism using a cysteine residue at the enzyme active center, and requiring the presence of calcium.
Identifier: GO:0004198
Parent terms: is a cysteine-type endopeptidase activity
